# polarity specification of proximal/distal axis

Organism: Caenorhabditis elegans
Source: Gene Ontology annotations
Aspect: biological process
Evidence codes: IGI genetic interaction; IMP mutant phenotype

Any process resulting in the establishment of polarity along the proximal/distal axis.

Genes annotated directly (5):
- wrm-1 (Armadillo repeat-containing protein wrm-1): involved in, IMP PMID:15020416
- pop-1 (Protein pop-1): involved in, IGI with sys-1 PMID:15020416; IGI with sys-1 PMID:15935762
- lit-1 (Serine/threonine kinase NLK): involved in, IMP PMID:15020416
- lin-18 (Inactive tyrosine-protein kinase RYK): involved in, IGI with lin-17 PMID:15649465; IMP PMID:15649465
- sys-1 (Beta-catenin homolog sys-1): involved in, IGI with lin-17 PMID:15020416; IGI with pop-1 PMID:15020416; IMP PMID:15935762; IMP PMID:17567664

Identifier: GO:0010085
Parent terms: is a specification of axis polarity; part of proximal/distal axis specification
